Organism: Rattus norvegicus
Source: Gene Ontology annotations
Aspect: biological process
Evidence codes: IBA biological aspect of ancestor; IEA electronic annotation; IMP mutant phenotype; ISO sequence orthology; ISS sequence or structural similarity

Genes annotated directly (10):
- Tollip (toll interacting protein): involved in, IEA; ISO
- Rcsd1 (RCSD domain containing 1): involved in, IBA
- Arf6 (ARF GTPase 6): involved in, ISS; IBA; IEA; ISO
- Pacsin2 (protein kinase C and casein kinase substrate in neurons 2): involved in, ISO
- Cdc50a (cell division cycle 50 P4-ATPase accessory subunit A): involved in, ISO
- Washc2c (WASH complex subunit 2C): involved in, ISS; IBA; ISO
- Rab35 (RAB35, member RAS oncogene family): involved in, IMP PMID:23572513; ISS; ISO
- Vps35 (VPS35 retromer complex component): involved in, ISO
- Micall1 (MICAL-like 1): involved in, IMP PMID:23572513; ISO
- Akap11 (A-kinase anchoring protein 11): acts upstream of or within, ISO

Further genes annotated to more specific terms (5):
Arl8b, Grin2a, Nrp1, Rab5a, Rab5al1

GO term: protein localization to endosome
A process in which a protein is transported to, or maintained in, a location within an endosome.
Identifier: GO:0036010
Synonyms: protein localisation in endosome; protein localization in endosome
Parent terms: is a protein localization to organelle
Child terms with annotated genes: neurotransmitter receptor transport, plasma membrane to endosome (1); protein localization to early endosome (4)
